# rno-miR-301a-5p

Organism: Rattus norvegicus
Source: miRDB v6.0
Method: targets predicted by MirTarget, scored from 50 to 100; a score above 80 is most likely real

Predicted targets, score 80 to 90 (29):
- Clcn1 (chloride voltage-gated channel 1)
- Dip2c (Dip2 acetate--CoA ligase C)
- Dock6 (dedicator of cytokinesis 6)
- Dsc2 (desmocollin 2)
- Efl1 (elongation factor like GTPase 1)
- Fcna (ficolin A)
- Foxj2 (forkhead box J2)
- Mras (muscle RAS oncogene homolog)
- Nomo1 (nodal modulator 1)
- Nsf (N-ethylmaleimide sensitive factor, vesicle fusing ATPase)
- Pip4p2 (phosphatidylinositol-4,5-bisphosphate 4-phosphatase 2)
- Pnpla5 (patatin like domain 5, triacylglycerol lipase)
- Ptgfr (prostaglandin F receptor)
- Rab22a (RAB22A, member RAS oncogene family)
- Shpk (sedoheptulokinase)
- Spcs2 (signal peptidase complex subunit 2)
- Suclg2 (succinate-CoA ligase GDP-forming subunit beta)
- Svil (supervillin)
- Tmem88 (transmembrane protein 88)
- Tnpo1 (transportin 1)
- Trappc10 (trafficking protein particle complex subunit 10)
- Trpv5 (transient receptor potential cation channel, subfamily V, member 5)
- Tspan18 (tetraspanin 18)
- Tyms (thymidylate synthetase)
- Unc5c (unc-5 netrin receptor C)
- Vamp4 (vesicle-associated membrane protein 4)
- Vps50 (VPS50 subunit of EARP/GARPII complex)
- Wdr33 (WD repeat domain 33)
- Xpc (XPC complex subunit, DNA damage recognition and repair factor)

Predicted targets, score 90 to 100 (9):
- Nfyb (nuclear transcription factor Y subunit beta)
- Cttnbp2nl (CTTNBP2 N-terminal like)
- Nr2c2 (nuclear receptor subfamily 2, group C, member 2)
- Xpo6 (exportin 6)
- Rab1a (RAB1A, member RAS oncogene family)
- Alcam (activated leukocyte cell adhesion molecule)
- Lmln (leishmanolysin like peptidase)
- Rras2 (RAS related 2)
- Eif2s2 (eukaryotic translation initiation factor 2 subunit beta)
